Organism: Homo sapiens
Source: Enrichr library DGIdb Drug Targets 2024
Set type: protein targets of a drug or compound
Resource: https://dgidb.org/

Genes (14):
- NPPA-AS1 (NPPA antisense RNA 1)
- NFE2L2 (NFE2 like bZIP transcription factor 2)
- ACE (angiotensin I converting enzyme)
- KDM4E (lysine demethylase 4E)
- SLC12A1 (solute carrier family 12 member 1)
- SLC12A5 (solute carrier family 12 member 5)
- SCNN1G (sodium channel epithelial 1 subunit gamma)
- SLC12A2 (solute carrier family 12 member 2)
- SLC17A3 (solute carrier family 17 member 3)
- SLC12A4 (solute carrier family 12 member 4)
- HSD17B10 (hydroxysteroid 17-beta dehydrogenase 10)
- ADD1 (adducin 1)
- SLC12A3 (solute carrier family 12 member 3)
- MAPK1 (mitogen-activated protein kinase 1)

Gene list: BUMETANIDE
